Organism: Homo sapiens
Source: Harmonizome dataset Tabula Sapiens Gene-Cell Associations
Set type: cell type
Association: gene-cell type associations by differential expression of gene across cell types
Measurement: gene expression by RNA-seq

Genes (100):
- NRIP2 (nuclear receptor interacting protein 2)
- GRIP2 (glutamate receptor interacting protein 2)
- RERGL (RERG like)
- DNAJC27 (DnaJ heat shock protein family (Hsp40) member C27)
- ASB10 (ankyrin repeat and SOCS box containing 10)
- KCNAB1 (potassium voltage-gated channel subfamily A regulatory beta subunit 1)
- CARNS1 (carnosine synthase 1)
- WTIP (WT1 interacting protein)
- CACNA1A (calcium voltage-gated channel subunit alpha1 A)
- MYH11 (myosin heavy chain 11)
- CASQ2 (calsequestrin 2)
- RGS6 (regulator of G protein signaling 6)
- GPAT2 (glycerol-3-phosphate acyltransferase 2, mitochondrial)
- RCAN2 (regulator of calcineurin 2)
- TPM2 (tropomyosin 2)
- CACNA1H (calcium voltage-gated channel subunit alpha1 H)
- ATP1A2 (ATPase Na+/K+ transporting subunit alpha 2)
- SMTN (smoothelin)
- NTRK3 (neurotrophic receptor tyrosine kinase 3)
- NOTCH3 (notch receptor 3)
- PPP1R14A (protein phosphatase 1 regulatory inhibitor subunit 14A)
- TAGLN (transgelin)
- KCNMB1 (potassium calcium-activated channel subfamily M regulatory beta subunit 1)
- ADAMTS1 (ADAM metallopeptidase with thrombospondin type 1 motif 1)
- MYL9 (myosin light chain 9)
- ACTA2 (actin alpha 2, smooth muscle)
- SYNM (synemin)
- FLNA (filamin A)
- KLHL23 (kelch like family member 23)
- DSTN (destrin, actin depolymerizing factor)
- CCDC3 (coiled-coil domain containing 3)
- TNS1 (tensin 1)
- ITGA8 (integrin subunit alpha 8)
- APOLD1 (apolipoprotein L domain containing 1)
- CSRP1 (cysteine and glycine rich protein 1)
- MYLK (myosin light chain kinase)
- ZNF878 (zinc finger protein 878)
- RGS16 (regulator of G protein signaling 16)
- CH25H (cholesterol 25-hydroxylase)
- HES4 (hes family bHLH transcription factor 4)
- S1PR3 (sphingosine-1-phosphate receptor 3)
- SMARCD3 (SWI/SNF related BAF chromatin remodeling complex subunit D3)
- CBFA2T3 (CBFA2/RUNX1 partner transcriptional co-repressor 3)
- LPP (LIM domain containing preferred translocation partner in lipoma)
- MFGE8 (milk fat globule EGF and factor V/VIII domain containing)
- DMPK (DM1 protein kinase)
- SUSD5 (sushi domain containing 5)
- TPM1 (tropomyosin 1)
- MYOM1 (myomesin 1)
- ISYNA1 (inositol-3-phosphate synthase 1)
- MSRB3 (methionine sulfoxide reductase B3)
- RBPMS2 (RNA binding protein, mRNA processing factor 2)
- BRSK2 (BR serine/threonine kinase 2)
- TTN (titin)
- AVPR1A (arginine vasopressin receptor 1A)
- PRPS2 (phosphoribosyl pyrophosphate synthetase 2)
- SNCG (synuclein gamma)
- ENO3 (enolase 3)
- CACNA1C (calcium voltage-gated channel subunit alpha1 C)
- POPDC2 (popeye domain cAMP effector 2)
- COXFA4L2 (cytochrome c oxidase hypoxia associated subunit FA4L2)
- KCNA5 (potassium voltage-gated channel subfamily A member 5)
- DACT3 (dishevelled binding antagonist of beta catenin 3)
- ITGA7 (integrin subunit alpha 7)
- PLN (phospholamban)
- SERPINI1 (serpin family I member 1)
- HACD1 (3-hydroxyacyl-CoA dehydratase 1)
- SORBS2 (sorbin and SH3 domain containing 2)
- PPP1R12B (protein phosphatase 1 regulatory subunit 12B)
- LMOD1 (leiomodin 1)
- MMP11 (matrix metallopeptidase 11)
- PEBP4 (phosphatidylethanolamine binding protein 4)
- CACNB2 (calcium voltage-gated channel auxiliary subunit beta 2)
- PYGM (glycogen phosphorylase, muscle associated)
- CACNA2D2 (calcium voltage-gated channel auxiliary subunit alpha2delta 2)
- NAPSA (napsin A aspartic peptidase)
- PLCE1 (phospholipase C epsilon 1)
- NREP (neuronal regeneration related protein)
- HBA2 (hemoglobin subunit alpha 2)
- KHK (ketohexokinase)
- ATP1B2 (ATPase Na+/K+ transporting subunit beta 2)
- SLC25A4 (solute carrier family 25 member 4)
- SRPK3 (SRSF protein kinase 3)
- ASB2 (ankyrin repeat and SOCS box containing 2)
- ADIRF (adipogenesis regulatory factor)
- PGAM2 (phosphoglycerate mutase 2)
- FILIP1 (filamin A interacting protein 1)
- PTP4A3 (protein tyrosine phosphatase 4A3)
- SNTA1 (syntrophin alpha 1)
- EHHADH (enoyl-CoA hydratase and 3-hydroxyacyl CoA dehydrogenase)
- ITIH5 (inter-alpha-trypsin inhibitor heavy chain 5)
- ITGB1BP2 (integrin subunit beta 1 binding protein 2)
- PALLD (palladin, cytoskeletal associated protein)
- SCN3A (sodium voltage-gated channel alpha subunit 3)
- RANBP3L (RAN binding protein 3 like)
- MYLK3 (myosin light chain kinase 3)
- ALPK3 (alpha kinase 3)
- FXYD2 (FXYD domain containing ion transport regulator 2)
- PTGES3L (prostaglandin E synthase 3 like)
- CUBN (cubilin)

Gene set: Muscle-smooth muscle cell
smooth muscle cell from muscle associated with CL_0000192 (Tabula Sapiens)
